# LBX1 (ladybird homeobox 1)

Organism: Homo sapiens
Source: ChEA3 tissue library, other lower GI
Content: genes co-expressed with the factor in samples of this tissue

Co-expressed genes (300):
IGKV1OR2-3, CH17-212P11.5, TRBV13, MYBPC2, IGHV7-27, IGHV1OR15-4, RP11-361C13.1, TRBV10-2, PENK, UQCRC2P1, AIM2, IGLV3-26, IGHV1-17, S100A2, TRAV21, SYNPR, IGKV2D-26, TRBV6-2, CCL1, RP1-66C13.4, KCNK3, IGHG1, AC103563.2, IGLC7, CYP46A4P,
SRIP3, IGHV1-69-2, DEFA8P, CXCL9, BX842568.1, IGLV3-17, KISS1R, TRBV5-6, CALB1, RP11-665C16.8, RP11-740C1.2, MROH5, RP11-425D10.1, RP11-618I10.3, AC233755.1, RP11-789L4.1, IGLV8OR8-1, ZNF479, TRAJ7, MYEOV, ZNF733P, TRBJ1-2, TRAJ30, HHLA1, TRAJ5,
IGKV1OR9-1, ATP5MC1P6, HLA-DRB4, LCE1C, CIB4, TRBV6-4, OR5B12, RP11-397G17.1, IGKV3-15, IGHV1-69, GJB5, CTXN3, RP11-740N7.4, TRAJ4, SERPINB5, TRAV2, XXBAC-BPG116M5.17, LRRK1, IGHG4, UBD, CH507-152C13.4, IGLV3-19, TRAJ24, PABPC1L2B, PGF,
IGHV3-36, UGT1A12P, GBP4, TRAJ27, IGHJ1, IGHG3, TYRP1, PROSER1, AC104650.1, LAP3, GCSHP4, CARD11, OR2I1, TRAJ42, TRAJ2, TRBJ1-5, IGKV1D-39, TRAV38-1, TSPAN33, IGKV1OR2-11, IGKV1OR2-9, RP11-927P21.11, IGKV1-5, ZP4, RBM22P3,
PTP4A3, KCNQ2, IGLV3-10, FAM30B, TRAC, GJB3, RP11-1167A19.6, IGHV2-5, GBP5, IGF2, HLA-DRB5, GJB4, EN1, UGT2B24P, TRGVA, IGKJ3, ITGAL, GDF2, KRT17P8, HAO2, TRAV12-1, BCAR3, TRGV5P, LY6G6D, WARS1,
GLP2R, CES5A, TRAV1-2, HLA-DOA, IGKV1OR22-1, RTP3, NPFFR2, SRIP2, BST2, CXCL10, CALY, TBX21, SOD3, CD8A, SEMG2, CALML3, DAMA-236L13.19, TRAV8-2, TRAV8-1, PRAC2, HIGD1AP11, LMO2, SH3TC1, TRBC1, RP11-566K19.11,
CALHM6, UGT2B17, RP11-545J16.1, SASH3, IGKV1D-43, IGKV1D-35, CD300A, SIRPG, ERVK3-1, VTA1P1, STAT4, RP11-157L3.10, SLC38A3, AC136616.3, SLC29A1, HLA-DQB1, HLA-F, NOS1, DKK4, AC093063.2, HNRNPA1P33, TRAV18, RASGRP2, PDE2A, FTH1P22,
MX1, TRPV2, CPSF1P1, IFNG, RSAD2, CD5L, CFAP144P2, ATP2A3, IGKC, HLA-B, ANXA8, TAP1, HLA-DPA1, TRBV11-3, ISL1, BCHE, ADH1A, MICOS10-NBL1, ANO1, CSAG3, OR10AB1P, KDM4E, KIAA0040, FKBP4, LMO7DN,
CRHBP, RP11-12A20.13, RP4-809F18.1, TRAV8-3, TRBV6-6, AC005740.3, XXBAC-BPG181B23.6, BTG1P1, DPP10, WFIKKN2, RP11-1221G12.2, SCGB3A2, OAS1, IGLV3-1, RGS8, P2RY8, LYRM2, TBC1D14, OR8T1P, APOL3, RFX5, SP140, RAB43, KCNJ8, JAKMIP3,
LMO7, CPE, CXCR2P1, PNOC, IGKJ5, RP11-903H12.5, E2F4, RP11-12A20.4, NKX3-2, POLDIP2, COL4A3, VPS11, ACTN3, IGKJ4, ACKR5, TTC24, MT1DP, ZBTB45P2, ABHD16A, FMO2, ACSM5, RP11-34H11.3, GUSBP8, DASS-23B5.1, TRGV8,
CCNQP1, LILRP2, PCBP2, FOXD3, RP11-605P22.1, RP11-129I12.3, AC073135.8, CICP6, XXBAC-BPG32J3.20, OR6E1P, RP11-727A23.8, RP11-495P10.9, AC007389.1, FAM25EP, CTD-2012B7.1, IGHVII-44-2, IGKJ2, PTMAP2, CTC-479C5.6, SIGLEC17P, TMEM256P1, AKR1C7P, OR5BR1P, HCG22, PAGE5,
RP11-1281K21.2, PIK3R6, AC007228.8, HMGN2P27, RPL23AP51, RP11-192N10.2, FAM90A12, RP11-113K21.3, CDC50CP, MYH1, RP11-265D19.6, GRIFIN, HMGN2P35, SNX18P2, SIGLEC16, UBE2Q2P11, RP11-322N21.2, FOXC2, RP1-172H20.4, OS9, ST7, CTB-79E8.3, OOSP1, TRGV4, OR4B2P
